PMC155294__F4
Homo sapiens, Harmonizome dataset PFOCR Pathway Figure Associations 2024

Representation of the cell cycle control pathway within TIGR Orthologous Gene Alignment (TOGA) (Pathway Figure Optical Character Recognition, )

Study: PMC155294
Link: https://pfocr.wikipathways.org/figures/PMC155294__F4.html
Set type: pathway
Association: protein-pathway associations extracted from figures in published literature
Measurement: association by literature curation

Genes (14):
ABL1, ATM, BAX, BCL2, CDK2, CDK4, CDK6, E2F1, E2F2, E2F3, E2F4, E2F5, E2F6, MDM2
